Organism: Rattus norvegicus
Source: Gene Ontology annotations
Aspect: biological process
Evidence codes: IBA biological aspect of ancestor; IEA electronic annotation; ISO sequence orthology; ISS sequence or structural similarity

Genes annotated directly (9):
- Sec63 (SEC63 protein translocation regulator): involved in, IEA; ISO
- Sec62 (SEC62 preprotein translocation factor): involved in, ISO
- Sec61gl2 (Sec61 translocon subunit gamma like 2): involved in, IBA
- Glp1r (glucagon-like peptide 1 receptor): acts upstream of or within, ISO
- Sec61gl4 (SEC61 translocon subunit gamma like 4): involved in, IBA
- Sec61g (Sec61 translocon subunit gamma): involved in, IBA
- Sec61a2 (SEC61 translocon subunit alpha 2): involved in, IBA; IEA
- Hspa5 (heat shock protein family A (Hsp70) member 5): involved in, ISS; ISO
- Sec61a1 (SEC61 translocon subunit alpha 1): involved in, ISS; IBA; IEA; ISO

GO term: post-translational protein targeting to membrane, translocation
The process in which a protein translocates through the ER membrane posttranslationally.
Identifier: GO:0031204
Synonyms: posttranslational protein membrane targeting, translocation; posttranslational protein targeting to membrane, translocation; protein translocation during posttranslational protein targeting to membrane
Parent terms: is a intracellular protein transmembrane transport; part of post-translational protein targeting to endoplasmic reticulum membrane
